Organism: Homo sapiens
Source: Harmonizome dataset InterPro Predicted Protein Domain Annotations
Set type: protein domain
Association: protein-protein domain associations by sequence similarity to domain signatures
Measurement: association by computational motif search

Genes (14):
- SEC23B (SEC23 homolog B, COPII component)
- GSN (gelsolin)
- SVIL (supervillin)
- AVIL (advillin)
- VILL (villin like)
- CAPG (capping actin protein, gelsolin like)
- SEC24B (SEC24 homolog B, COPII component)
- SEC24D (SEC24 homolog D, COPII component)
- SEC23A (SEC23 homolog A, COPII component)
- VIL1 (villin 1)
- SEC24A (SEC24 homolog A, COPII component)
- SEC24C (SEC24 homolog C, COPII component)
- FLII (FLII actin remodeling protein)
- SCIN (scinderin)

Gene set: Gelsolin-like domain
Link: https://www.ebi.ac.uk/interpro/entry/IPR007123
